Gene set: tricarboxylic acid cycle
Species: Homo sapiens
Database: Harmonizome dataset GO Biological Process Annotations 2025
Description: A nearly universal metabolic pathway in which the acetyl group of acetyl coenzyme A is effectively oxidized to two CO2 and four pairs of electrons are transferred to coenzymes. The acetyl group combines with oxaloacetate to form citrate, which undergoes successive transformations to isocitrate, 2-oxoglutarate, succinyl-CoA, succinate, fumarate, malate, and oxaloacetate again, thus completing the cycle. In eukaryotes the tricarboxylic acid is confined to the mitochondria. See also glyoxylate cycle. (Gene Ontology, GO_0006099)
Link: http://amigo.geneontology.org/amigo/term/GO:0006099
Set type: biological process
Association: gene-biological process associations from curated gene annotations
Measurement: association by literature curation

Genes (25):
LDLR SDHAF2 SDHA IDH3A CSKMT OGDH SUCLG1 MDH1B IDH3G SUCLG2 MDH1 SDHC SUCLA2 SDHAF4 ACO2 SDHB DLAT SDHD NNT CS IDH3B OGDHL MDH2 KGD4 DLST
